# PMC7566571-supp 075176.120 Supplemental Tables.xlsx-Supplemental Table S9-Up In KO Mice And Down In MSC Chond

Organism: Homo sapiens
Source: Enrichr library Rummagene signatures
Set type: gene sets mined from supplementary tables of open-access papers
Resource: https://rummagene.com/

Labelled up (65):
ANXA2, ANXA2P2, ARHGAP22, ARHGEF3, ARID5B, B4GALT5, BCAR3, CABLES1, CAPG, CAST, CAV1, CCBE1, CCL2, CDC42EP3, CS, DKK3, DOCK10, EBF1, EHD1, ELOVL6, ENC1, EPAS1, ESM1, FBXO32, FJX1,
FMNL2, GLRX, HMGA1, IGF2BP3, IRS1, IRX3, ITGA3, ITGB1, KCTD12, LGALS3BP, LRRC32, MAP4K4, MET, MOXD1, MYOF, NINJ1, NT5E, NTM, OLFML3, PLAU, PRSS23, PTP4A2, RAB32, RAI14, RCAN1,
RPS6KA2, RRAS2, S100A16, S100A4, SH3BP4, SLC14A1, SOCS5, SPRY2, SQSTM1, TM4SF1, TMEM158, TNFAIP8, VAT1, ZMIZ1, ZSWIM4

Study: PMC7566571
